Enlarged humeral head
Homo sapiens, Human Phenotype Ontology gene annotations

Size (volume) of the head of the humerus above the upper limit of normal.

Identifier: HP:6000884
Parent terms: is a Abnormal humeral head morphology

Genes with this phenotype in their diseases (1):
- IHH (Indian hedgehog signaling molecule): acrocapitofemoral dysplasia (OMIM:607778, 1/4)
